SV2B (Homo sapiens): relations recorded in curated interaction databases

SV2B interacts with C6orf15 (BioGRID) [PMID 15466855]; HNRNPH1 (BioGRID) [PMID 26760575]; HSFY1 (IntAct/BioGRID) [PMID 25416956]; HSFY2 (IntAct/BioGRID) [PMID 25416956]; MAPT (IntAct) [PMID 35063084]; SYT1 (BioGRID/HPRD) [PMID 15466855]; VIRMA (BioGRID) [PMID 29507755]; YAP1 (BioGRID) [PMID 25796446]; ZNF778 (BioGRID) [PMID 33961781].